# golgi transport complex

Organism: Homo sapiens
Source: Harmonizome dataset COMPARTMENTS Text-mining Protein Localization Evidence Scores
Set type: cellular component
Association: protein-cellular component associations from automated text-mining of biomedical literature
Measurement: association by text-mining

A complex of proteins that, in vitro, stimulates intra-Golgi transport; a 13S complex, about 800 kDa in size and consists of at least five polypeptides. In yeast, this complex is called the Sec34/35 complex and is composed of eight subunits (Sec34p, Sec35p, Dor1p, Cod1p, Cod2p, Cod3p, Cod4p, and Cod5p). (Gene Ontology, GO_0017119)

Genes (59):
COG7, COG5, COG4, COG1, COG3, COG6, COG8, STX5, PMM2, VPS53, GOLGA5, TMEM115, GOSR2, GOLIM4, LHFPL6, STX6, TMEM59, B4GALT1, ZW10, COG2, STX16, VPS52, GOLPH3, TMF1, SLC35C1,
IL23R, VAMP4, NSF, ATP6V0A2, ST6GAL1, IL12RB2, RAB33B, VPS54, SPPL2A, MAN2A1, ELOVL6, SCFD1, STX18, IL21, USP8, SEC23B, SNX2, DTNBP1, GCNT4, GDI2, GCNT1, COPE, GCNT2, H2AZ1, CERT1,
IL12B, YKT6, HCN1, CDC16, SNX1, B4GALT6, UNC13B, EXOC3, TF
